Gene set: large intestine cancer
Species: Homo sapiens
Database: Harmonizome dataset DISEASES Text-mining Gene-Disease Association Evidence Scores
Description: An intestinal cancer that effects the long, tube-like organ that is connected to the small intestine at one end and the anus at the other. (Human Disease Ontology, DOID_5672)
Set type: disease
Association: gene-disease associations from automated text-mining of biomedical literature
Measurement: association by text-mining

Genes (1645):
KRAS NRAS HRAS MLH1 MSH2 TP53 TYMS EGFR PTGS2 MSH6 PMS2 DPYD APC CDH1 NTN1 MUTYH PIK3CA KRT20 TOP1 CCND1 VEGFA AKT1 CASP3 APOLD1 BAX
TYMP DCC CD44 LGR5 PROM1 CDX2 BIRC5 MMP7 HNF4A CA7 SMAD4 UGT1A1 PCNA PTEN MTHFR MUC2 PMS1 CDKN2A UGT1A6 MMP9 CTNNB1 ERBB2 MMP2 CDKN1A SMUG1
SRC EPCAM NEUROG1 NEO1 ODC1 GSTA1 IL2 GSTA2 GSTA4 TGFB1 ERCC1 ZNF135 REEP5 CACNA1G TNFSF10 GSTA3 IGF1 TGFBR2 GSTM1 BCL2L1 STAT3 CD86 GSTP1 UMPS MSH3
MACC1 IGF2 IKZF3 CRABP1 CASP8 IGFBP3 RUNX3 XRCC1 ABCB1 AXIN2 IFNA1 GAST PPARG CEACAM5 IGF1R SEPTIN9 MIR21 CD4 CASP9 TIMP1 MTOR MUC1 KRT7 DNMT3B PLAU
FLT1 AXIN1 VDR AREG MLH3 CCNB1 MET UNC5A JUN EPHB2 CEACAM6 HPGD PARP1 GSTT4 GSTT1 ALB ITGA2 ALPG ALPP ALPL ANXA5 SFRP2 UGT1A7 TNF ERCC2
ESR2 FN1 SLC35A2 CES2 HIF1A VEGFC NQO1 FASLG XIAP IL6 RNF43 CDX1 SMAD7 FOXP3 CRP MIR31 LGALS3 OGG1 KDR BRCA1 DACH1 ESR1 HDAC9 UGT1A10 UGT1A9
MIR145 BMPR1A PKM CDK2 HLTF MGMT UNC5C MDM2 ACTB DNTT CYP1A2 ENPP7 LEP CYP1A1 NAT2 GPX2 EREG NOCT GCNA INS NOTCH1 WNT3A ERBB3 TERT WIF1
CHEK2 ACTG1 KLF4 FPGS CLDN7 H3-3B H3-3A UGT1A8 DNMT1 H3-7 UPP1 BCL2 LEF1 ZHX2 PTGS1 FOS UNC5B HPGDS MMP1 GUSB SFRP1 SELE SMAD2 CALCOCO2 NAT1
CHFR CLDN1 WNT5A CHEK1 LOX TOMM34 PPARD CSF2 VANGL1 UGT1A5 FZD7 ICAM1 DCLK1 TGFBR1 HBA1 CSN1S1 TNFRSF10B ABCG2 APAF1 CDK4 CD34 FASN CYP2W1 HBA2 GPX1
BRCA2 CEACAM1 UGT1A4 RASSF1 MYC PTPRD ZEB1 UGT1A3 SULT1A1 EIF2AK3 S100A4 XRCC3 CDC25C H2AX GSK3B IL1B CA9 CDKN1B MTR PDCD4 TPBG TIMP2 NCAM1 TNS1 CDC42
DHFR HSPA4 BRAF GPX4 FGD1 KRT19 FGF2 RAC1 HDAC1 AURKA MUC5B CXCL12 CCKBR MIR17 PLG CXCL8 CYP2E1 HLA-A CAT CTSB EXO1 HIC1 GRPR RAC3 CTSD
PTPN12 GRP KLK3 MAPK8 GAPDH IGHV3-30 DVL1 GPX5 GPA33 CDH3 SFRP5 CD68 PTPN11 PEBP1 SOD2 GUCY2C TMEFF2 LGALS7 SCN10A GREM1 CSK CDK8 COL18A1 PGF PTGER4
EPHX1 CD24 VEGFB DIABLO B3GAT2 DKK4 CDH17 CD55 CASR SLC2A1 ASCL2 MIR215 CDK1 OLFM4 NDRG4 TLR4 KRT18 ST6GAL1 NTS HLA-B GDF15 DKK1 IGFBP7 ATM AURKB
GSTT2 IGFBP2 PTPRT FUT6 MIR146A SST EXOSC10 GSTT2B TF NEK8 EIF4EBP1 TSPAN8 CYP27B1 SELENOS BMP4 POLE NDRG2 MUC3A TCF7L2 PUF60 PLA2G2A SMAD3 CSE1L MTRR TSPO
GZMB HMGB1 BCL9L NR1I2 REG4 CASP7 IFNA2 GLI1 CD82 GSTM2 SELENOF NANOG CXCR4 PBK BMP3 GLB1 PCCA RECK IL10 GALNT12 KLRK1 SPHK1 ETS1 FUT4 TIMP3
COLCA1 CYP2C9 ALX4 TAP1 CASD1 ALDH2 FUT3 SOX2 CRYZ FSCN1 TFF3 MAPK3 FHIT MMP3 PHLPP1 SPP1 AFP DKK3 RBCK1 BNIP3 TNS4 FBXW7 KDM4B CDH2 TCF7
NOD2 SASH1 POU2AF3 PRRC2A LCK ALOX5 TFAP2E BIRC3 HDAC2 ACVR2A MGAT5 MS4A12 PTGES CYP1B1 BECN1 ELAVL1 SI ABCC2 BSG SIAH1 MIR137 ITGB1 TJP1 HS3ST2 EGR1
MAPK14 MMP11 PER2 GGH EPHB3 ERBB4 CXCR2 BIRC2 MFAP3L PAK1 PLK1 RET PPARA ABCC3 RHPN2 CXCL1 SLC5A8 SYNE1 NBPF10 SAMM50 POU2AF2 CTNND1 PHLPP2 F2 PTPA
CTNNA1 B2M RSPO2 PTPRJ SATB1 SNAI1 CYP24A1 PPIG NFE2L2 TIAM1 CBS TAGLN MMP14 RER1 EPHB4 BMI1 ADH1B UPRT DVL2 CCL20 DKK2 TBX1 AKAP12 POLD1 HSP90AA1
PYGB TFPI2 EZH2 LEPR PYGL FZD6 B3GAT1 CARD17P CDAN1 CHPF HLA-C FABP6 FTH1 BTRC NTN4 SATB2 BCL2L11 CST5 MYCL ADIPOR1 NFKBIA NKD1 LGALS4 CYP3A4 WNT2
MCM7 BUB1 SERPINE1 DUSP4 XRCC6 PYGM MBD4 IL17C TNFRSF1A IL4 FAXDC2 PODXL THBS1 RELA EPHA2 LGALS3BP IGF2R F3 UBXN11 MX1 GSR ADHFE1 BMP2 GGT1 FTL
ETV4 SHH ALCAM CES1 SLCO2A1 SHMT1 LGR6 CD247 BUB1B MTDH TCERG1L CASP2 DAPK1 ATOH1 NR1H4 XAF1 CHGA FOSL1 SIRT1 VCAM1 HPSE JUP PXN NMT1 STK11
MCM2 BAG1 FUT5 SOX9 ADAM17 PRF1 CCR7 RAD51 TDG HDAC3 FZD1 CDC25A NTN3 ZEB2 UTP23 RAD17 ILK MTSS1 LGMN NME2 EGFL7 ANGPT2 EZR MRE11 GOT2
KLK10 BAMBI VCL PTPN13 KDM1A CAV1 TFAP4 RRM2 TWIST1 LGALS1 LYPD3 POU5F1B BRD8 DRAXIN AIFM1 CLDN3 MIR203A ST3GAL3 NOTCH2 CATSPER3 METAP1 NONO SAPCD2 CDCP1 CTU1
TFRC LONP1 MMUT DPEP1 HSP90B1 CIP2A EPHA7 PRKDC FGFR4 TYRO3 SND1 JAG1 PER3 HSPA9 AMACR LASP1 CCR6 CDH22 NXN CTHRC1 SMO MGAM IL15 NHERF1 AHR
PLA2G1B RNGTT METAP1D NME4 CD83 ALPI GGT2P FHL2 CD80 RB1 FEM1B S100A9 APP MIR19A WNT10A KLK6 ITGB4 CDA WNT6 MNX1 SPRY2 MRGBP DMKN CDK6 MYB
GART DLL4 CCR4 ALOX12 CD276 CLOCK XPC STK3 TCFL5 CD79A ADIPOR2 HP CCNO ITGAV MKI67 ZNF281 GSTM3 FURIN GADD45A ANPEP PER1 FEN1 CHSY3 CREB5 TNC
NPR1 ACSL5 HPR IGFBP1 GATA6 S100A11 CEACAM7 TXN HJURP STAT1 NFKB1 IFT38 DNAH8 CCND2 CLDN4 PGR LYVE1 AKR1B1 CXCL10 LCN2 RASSF2 CACYBP FGFR1 YES1 TENT4A
MAPK1 CCDC68 MCC MIR192 CALR ENDOG AXL MIR133B F8 CDH13 KLF5 QKI MUC13 TNFRSF10A MBL2 CTLA4 ANTXR1 LTF TXNRD1 CD163 EPHB1 KLF10 MMP12 CTTN TTR
CD9 FGFR2 SELP ANXA4 TICAM2 FZD10 KRT8 CBLN4 MIF XRCC2 MAT2B MIRLET7B HNRNPK NOTCH2NLA HMGCR S100P ALDH1A1 WNT1 VIM RPL18 VIP PPP2R1B RAB1A GINS4 PAOX
BIRC7 EFNA3 AKAP10 NME3 TNIK PIDD1 METAP2 ATF3 PDGFRB NMU RDX NME1 CCL2 MUC4 NOX1 FCGR3A RETN LPAR2 ITPRID2 TAGLN2 SOX17 BTG4 CALU CSMD3 NOG
KEAP1 FBN2 CCL21 SNAI2 HGF L1CAM EGFL8 MECOM RPS6KB1 SPACA5 ING1 ORC6 ANXA2 MAP3K21 NTHL1 EYA4 SNCG AURKC MMP13 IFITM1 STK26 HES7 MTUS1 MTHFD1 MCRIP2
FUT7 FGF20 PRPF6 HABP4 ITGAM UNC5D MIR221 WNT11 RAG2 HNRNPM PIGP ABI1 GATA5 SYP SP1 TKTL1 DNMT3A VWF PRKN HK2 LGALS8 DSCAM CYP2S1 RPL27A OCLN
ST14 ZNF148 CASP5 CNR1 EIF3H MIR93 NEIL2 SPINT1 ERCC4 B4GALNT2 CLIC1 MIR183 MAPK12 DICER1 CLDN8 EIF3CL RGS19 NDUFS7 GOT1 LCT MYOD1 EFNB2 DUSP6 EIF4E MBTPS1
NHSL1 CTCF UHRF1 IRS2 VIL1 FRZB JPT1 EIF2S3 DUT ATG7 PDPN GUCA2B PTGES2 OSMR TPM1 MUC6 CEACAM8 MYO10 USP22 IL22 SCRN1 MUC12 CLEC3B WNT2B RABGAP1
PLS3 CCNA2 DIXDC1 INSR IL2RA MSN SFRP4 DTL ITGA3 RNASEL BCL9 IRS1 EIF4EBP3 SCGB1D1 CCN4 CD6 QTRT1 CCND3 FUT8 ZG16B BTF3 NAA10 TRIM28 PTCH1 ZNF217
WRN NEU3 HBEGF RHOB UNG SERPINB3 PPP2CA ITGA5 FYN NEIL1 FAT1 GAL POR CXCR1 PTPN3 KAT5 HMGA2 TRAPPC4 PAGE5 CDY2A MASP2 CD59 CYP2A6 CCK RARB
KLF6 TK1 UBD NOS2 RPS6 ANG PSMA7 HSPD1 EPHB6 AKT2 MTA1 DZIP1 EIF3E ERCC5 KLK1 MAP3K9 CDK2AP1 MT1G HOXB8 E2F4 VNN1 PTGER2 TAPBP RMDN1 C9orf50
THEM6 IGF2BP1 DDX28 OR6Y1 PIGK MDK RASAL1 LAMP1 PCLO TUBB6 RIOX2 TFF2 MIR22 GJA1 NUAK1 FAP FABP1 MAP1LC3B LARS1 STK36 HMOX1 IL1A SOCS3 GSN ANAPC10
IL18 MAP4 DLL1 PLCG1 RPL29 CALB2 ADRM1 PYY B3GNT6 HNRNPH2 IHH DSCC1 TMPRSS4 SPARC EIF4H HOXB7 PCDH11Y MIR214 SKP2 ARHGEF28 CDH5 DUSP5 ABCC1 ELANE NDRG1
LDHB PTPRK DCN LAP3 CELSR3 YBX1 MIR96 DECR1 RPSA CHKA PLSCR1 ZNF835 ZNF304 FAM27E5 ZNF490 CWH43 TCEAL9 MRPL16 TLCD5 GLT1D1 ZNF622 DCAF12L2 ANKRD36 RERGL VSIG10L
RPS6KL1 MRGPRX4 KRTAP12-3 TCEAL3 TCEAL6 RPUSD2 NUDT7 TMEM240 SLC5A9 CCDC18 PRRG1 RABEP2 SFT2D3 CES4A TOP3A SAT1 RPS6KA2 SELL SLC35F5 DHX16 MFAP3 AK6 UGT2B4 ANKRD50 TMEM69
ZFC3H1 CCDC83 NME9 FBXW11 BNIP3L CCNH MAP3K7 SLCO1B3 SDC1 POU5F1 MAGEA3 CHST4 CHRDL2 SGK1 TM4SF5 EFNB1 AKR1B10 ATAD3A XPA SFN ALDH1B1 MIR15B SULT1A2 HAS3 ITGA1
RPH3AL SOX21 ROBO2 MAPRE1 RYK FZD8 CASK AR SEBOX MXRA5 FOXO3 MIR222 SLC22A2 DCXR CTSS PLA2G3 ETV3 IGLV2-14 RASA1 JAK2 ASCC3 DPP4 SLC7A5 GSTA5 MCM5
LDHA KLK14 EIF3C CD109 S100A8 PLP2 SLCO1B1 BTC WNT5B CCAR2 NTSR1 PKN1 PTHLH CXCR3 BCL2L12 CREM CDC25B APC2 USP46 BCL2L15 KIAA0753 TJAP1 CDC40 ZDHHC1 DPY19L1
HAS2 NKX2-3 ADAMTSL3 EPG5 EGLN3 RWDD1 CRY1 CD40 ITGA6 PIK3R1 RAD54B HLA-E KIF27 HOOK2 C19orf48P CCNE2 CNRIP1 MPG RPS27A SLC16A1 PTP4A3 PKLR FZD5 PRDM2 LIN28B
RIN1 SLC5A7 FZD4 EEF1A1 MT1F MAT2A ACP3 F2RL1 IL13 PIWIL1 PCDH11X DIDO1 MAGEA1 SLC26A3 LRRC24 CYP2D7 TEK IDO1 WEE1 DLC1 CD248 PRDX4 SPRY1 TGFB1I1 HCAR2
RFC1 GAL3ST4 PTK7 THAP11 MSI1 AHCY NHERF2 MMP25 CYP2D6 SLFN12 MYLKP1 PPIL1 CCDC88A STK4 RNF26 PLCE1 PCDH10 NRCAM NT5E PROX1 SERPINB5 FN3K PLAT CLEC4D NDUFAF2
ANGPTL4 IGF2BP3 EPHA1 BBC3 ATP12A SDF4 ATP4A NUDT6 HSPA8 AMOTL2 CYP2R1 FADD MAEL AKR1C4 CTSL HNRNPH1 ICAM5 STK31 SART3 EPHA8 CHI3L1 NUP88 EFNA2 CAMKV MRPS7
ADGRB2 VANGL2 ROS1 CD27 MRPS11 MARCKS IER5L SAYSD1 DZIP1L ATXN7L1 SEMA6C SPINK1 DEFA5 CHRM3 GPX3 NLRP6 TP63 SDC2 CA1 IFNB1 MPIG6B ERH SLC6A7 SPTA1 ZKSCAN3
LRRC25 ATP5F1A G3BP1 PIP TCN2 SMYD3 FSCN3 RBM39 CTPS2 HDAC6 KLK7 ST3GAL1 NAMPT OR4F29 FGF1 LTBP4 LRP6 RPL3 GLI2 PLAUR RSPO1 HAPLN1 CMTM2 MELK IFITM3
TLR5 SPART RAD50 RCC1 TP73 PTTG1 TIPIN RSPO3 ELAC2 IGHA1 NUDT1 PALM2AKAP2 MT1X IFNG CLDN18 NME1-NME2 FGF7 EBAG9 PHACTR3 ANXA3 LAMP3 ITIH5 B4GALNT1 PSD IGFBP6
RGMA ADH4 PGRMC1 UHRF2 CD151 FAM107B FUT2 TEKT5 ABHD2 TAF1B CCR2 TENM1 CEMIP RNASEH2A CTBP1 HOXB9 IL1RN PIWIL2 AFAP1L1 LRATD2 TAC1 GMDS PAK4 GPR137 CXCR6
NOB1 RRM1 MIR25 CSMD1 TM4SF1 FZD2 RALA FARS2 SLC22A3 MIB1 RETREG1 CENPA SRP68 FSCN2 TGFB2 CD58 LOXL3 NUMB TRAK1 LGR4 PIGF MGP ATG5 TLR2 ARHGAP30
ZIK1 HMGA1 CCN5 RPS23 SH3RF2 KHDRBS1 RXRA CDKN2B ULBP2 PRSS37 RBM38 PLA2G4A HNRNPA1 RTN4R AQP3 CXCL16 GALNT15 SLC39A14 AGO4 CXCL5 PRRG4 DAP ACE CYP2B6 HEY1
MYD88 SERPINB6 ANGPT1 PTS GAGE12G TRAF3 KIF2C HTR3A KLHDC1 IL36RN MRPL21 RNF152 GNAI2 TLE6 PSMC6 MICA MEGF6 GSPT2 LRRC3B CAMK2N2 HSD17B1 CCM2 EDA2R SHROOM2 CALD1
RBM3 PLBD2 STK35 WDCP MPO CD69 IL17A CREB1 CES3 PLEKHA8 NMT2 LAPTM4B BRD7 DMBT1 SRI THBS2 TMED3 TLR9 RAB5IF EDAR CCNG2 FLT3 TPT1 ACLY CFH
SLC6A1 ZKSCAN7 LYN PDGFB EIF2S1 NRP1 HES6 IGSF9 AGR2 DLGAP5 PPM1L TM7SF3 CDY1B IFNA14 CHST7 ENO2 ADH1A NOC3L ABO ANAPC5 ENTR1 MYL12A B3GALT5 CEP55 ZFYVE21
GPR15LG CDC20 KIF18A EEF1B2 DIP2B XBP1 FICD SLC50A1 ADAM10 FCGR1A IGFBPL1 OGA SLC22A9 CCL19 ESM1 CKS2 MYO1A NAPSA YWHAE AGER CD226 S1PR1 AQP5 UGT2B28 CTNNBIP1
TNFRSF10D MAP3K3 MTA2 EFNA1 PES1 GATA4 CD19 MIR27B ERAS KISS1 PRDX2 EPHA3 CHD5 STC2 DESI2 NEDD4 LRRC28 PLSCR2 TRAF3IP3 RRM2B PTK2 TNFRSF19 RAB32 CAMK2N1 CXCL2
TNFRSF6B MAP2 USHBP1 ARHGDIB SAC3D1 ITGB3 FOXM1 EIF5A DDIT3 ENG CFLAR FOXQ1 MYO18B CEBPB TNFSF9 SPHK2 IKBKB APOBEC1 GLI3 MAPK15 SMAGP HES3 DSTN STX1A MFGE8
PRDX5 PRL ABCC4 OXA1L PIGR STRADB TPX2 TGFB3 CCN1 EPS8 ZNF143 GJD3 NEK2 SLC5A5 TRPV6 PPIA CSNK1A1 FMN2 FOXF1 ROBO1 PRAC1 HMX2 CAPN9 PI3 CHD6
FDXR YWHAZ CASP10 S100A10 DKKL1 CYP19A1 VCAN ART1 GAL3ST3 SLC10A3 MORN2 CEACAM4 FGFBP1 CA2 WNT3 GHRL CDK5RAP3 FFAR2 GDF10 APPL1 TRRAP TP53TG3 RUVBL2 DGCR8 LUM
RPS6KA6 E2F1 F10 PDIK1L FOLH1 ODAD3 MIER3 EDRF1 HFE CDH11 ETS2 EVI2B FOLR1 GAS7 HIPK2 PHB1 MAPKAPK3 PRR15 COMMD10 PCDHG@ LMTK3 MAP7 NR4A2 ID1 SOX4
EPAS1 PLD2 DHX32 LMBR1L HDAC5 MICU3 MICU2 WT1 APMAP BUB3 PLK3 SNX1 PTPRM MIR210 LMNB1 LRP5 DCLK3 ELF3 SRSF1 PFKFB3 HEPHL1 TRMT9B SEMA4G ATIC GNB5
ADA BARD1 TAMALIN SPDEF CREBBP TUBB ADAMTS15 PTBP1 MAP3K2 UQCR10 MAP2K1 PDGFRA STC1 AGO3 THSD1 NIBAN3 INHBB PINX1 EDN1 YY1
